autosomal recessive nonsyndromic deafness 15
Caenorhabditis elegans, Alliance of Genome Resources disease annotations

An autosomal recessive nonsyndromic deafness that has material basis in mutation in the GIPC3 gene on chromosome 19p13.

Identifier: DOID:0110470
Synonyms: autosomal recessive deafness 15; autosomal recessive deafness 72; autosomal recessive deafness 95; AUTOSOMAL RECESSIVE NONSYNDROMIC HEARING LOSS 15; DFMB15; DFNB15
Parent terms: is a autosomal recessive nonsyndromic deafness
Evidence codes: IEA electronic annotation

Associated genes (2):
- gipc-1 (PDZ domain-containing protein): implicated via orthology, IEA based on GIPC3 (Hsa)
- gipc-2 (PDZ domain-containing protein): implicated via orthology, IEA based on GIPC3 (Hsa)
